Ohdo syndrome
Homo sapiens, DISEASES (Jensen lab), knowledge channel; confidence from 1 to 5

A syndrome that is characterized by blepharophimosis, ptosis, dental hypoplasia, hearing impairment and intellectual disability.

Identifier: DOID:0060289
Synonyms: Blepharophimosis Syndrome Ohdo Type; mental retardation, congenital heart disease, blepharophimosis, blepharoptosis and hypoplastic teeth; Ohdo Blepharophimosis syndrome; Ohdo-Madokoro-Sonoda syndrome; tetra-amelia, ectodermal dysplasia, and lacrimal duct abnormality
Parent terms: is a ptosis; is a blepharophimosis; is a intellectual disability; is a congenital heart disease; is a ectodermal dysplasia; is a syndrome; is a Ectromelia
Child terms with annotated genes: Ohdo syndrome, SBBYS variant (1)

Genes annotated directly (1):
- KAT6B (lysine acetyltransferase 6B): confidence 5, MedlinePlus
